Organism: Homo sapiens
Source: Gene Ontology annotations
Aspect: molecular function
Evidence codes: ISS sequence or structural similarity

Genes annotated directly (1):
- PTK2B (protein tyrosine kinase 2 beta): enables, ISS

Further genes annotated to more specific terms (19):
AGRN APP CDK5 LY6E LY6G6D LY6G6E LY6H LY6S LYNX1 LYPD1 LYPD6 LYPD6B PATE1 PATE4 PSCA SLURP1 SLURP2 SPDYE11 TMEM35A

GO term: neurotransmitter receptor regulator activity
A molecular function that directly (via physical interaction or direct modification) activates, inhibits or otherwise modulates the activity of a neurotransmitter receptor. Modulation of activity includes changes in desensitization rate, ligand affinity, ion selectivity and pore-opening/closing.
Identifier: GO:0099602
Parent terms: is a signaling receptor regulator activity
Child terms with annotated genes: acetylcholine receptor regulator activity (19)
